Organism: Homo sapiens
Source: ChEA3 tissue library, lymphatic
Content: genes co-expressed with the factor in samples of this tissue

Co-expressed genes (300):
JMJD8, SIX5, MMP24OS, PINK1, AK1, PMM2, RCL1, STUB1, CTNNBIP1, AKR1C8, OS9, TOMM40, RP11-307F22.2, SMIM26, ZNF593, CCDC13, ACSM5, WDR24, RP11-195F19.5, KIAA1614, RP11-456N14.6, SLC4A2, SRA1, POLDIP2, OR5BA1P,
RP11-419C5.2, C11orf97, RP13-644M16.4, GCSHP5, EEF2KMT, TEN1, CTNS, PCBP2, CDK3, NEURL4, MRPS2, GPR162, CAPN3, GFER, E2F4, RP4-777O23.3, MYL6B, NUDT7, MC1R, CBY1, ATP2C2, SPNS1, TK2, CWC15, PDXDC1,
POM121L9P, MRPL46, RCC1, NR2E3, TAS2R1, RP11-392E22.5, DEXI, FAM187A, RP11-1223D19.1, ZFTA, RP11-795F19.5, PHF24, MTX1, ZBTB45P1, SMURF1, CSPG4P11, RAB43, FIGNL2, NSFL1C, COQ9, CATSPERZ, RP11-407P15.1, CARHSP1, ABHD16A, ACOT6,
PLGLB2, TTC36, SMIM2, PLA2G15, LINC03124, KIF28P, CT62, FAM91A3P, TRIM26BP, EFS, MTLN, TSSK1B, SUGT1P1, BMS1P3, RP11-141C7.2, RP11-574E24.3, ALX3, AC005779.2, ZSWIM8, ZBTB45, PPP1R2B, RP11-123K3.4, RP3-511B24.5, ARMH4, RAB3A,
RP13-33H18.1, ATE1OSP, NUPR2, GS1-259H13.13, TRPC5OS, PRPF31, H2BC1, HSFY2, CDIPTOSP, PGBD4P3, RNASE11, CTB-161M19.2, ZNF629, CXorf51B, CTD-2547E10.6, RP11-505K9.4, CFAP99, CTD-2313N18.7, RP1-302G2.5, FAM90A2P, RP11-402G3.5, RASA4DP, FAM238A, VPS9D1, RP11-111F5.5,
HMGB3P20, RP11-108M9.5, IMPA1P1, FADD, CST13P, RNY4P13, ATG101, RP11-402G3.3, RP5-937E21.8, CPT2, VPS11, SMURF2P1, DEFB109B, AC009120.3, C16orf82, RP11-885B4.2, RP11-303G3.6, FAM86FP, CCDC179, ENPP7P1, RP1-172N19.1, RP11-382B18.5, PFN1P3, AC068279.3, DEFB109D,
TUBA3C, HOXA3, TRGV1, BBOF1, GFOD3P, TDH, XX-FW81066F1.2, MIPEPP3, MRPL35P3, WASHC2FP, OPLAH, C16orf46, ADCY6, OVCA2, AC027612.6, RP11-690I21.3, RP11-159D12.5, RPS21P4, AC010547.9, SULT1A3, RP11-343C2.7, ZBED1, SSUH2, DLGAP2, FAM236A,
CTD-2666L21.1, EPB41L5, GPR79P, CH17-478G19.2, STRIP1, KIZ, SCAMP1, RP11-475I24.9, RP11-81A22.5, REP15, RP11-756A22.7, GLUD1P2, SULT1A2, MRPL36, RP11-84A14.6, FDPS, TPTE, RP11-23J9.6, PPP1R2, TMEM265, AF011889.5, INHCAP, RP11-128B16.5, CD99P1, WASHC2EP,
GS1-600G8.4, ADAM7, PDZK1P1, HCG22, ANO5, RP11-262H14.11, RPL23AP53, MAPK8IP1, PFN1P4, AC130709.1, RP11-392E22.9, ERVMER34-1, BMS1P7, C14orf93, ALG1L2, NBPF1, RP11-346J10.2, AC016582.2, FAM86HP, AC011043.1, SMPDL3B, LA16C-306E5.2, AC092835.2, ANKRD18CP, AC096579.13,
GPAA1P2, CSPG4P10, HCG27, ESRRAP2, CCDC196, AC004381.8, SNF8, SRD5A3, FAM182B, RP3-465N24.5, BRD3OS, NBPF5P, RP11-1223D19.2, RP11-73B2.6, LMNTD2, CCDC150P1, AC006116.20, CSPG4P5, C1QTNF9B, RP11-343C2.9, CEP164P1, OR7E47P, TMED6, RP11-369J21.13, MYOT,
UBE2Q2P16, LRRC77P, RP11-763B22.3, RIOX1, PYY2, SPAAR, PPP1R2P1, MBLAC1, GCSHP3, AC108938.5, OR5BK1P, DIPK1B, ZNF518A, FUT4, RP11-6B6.3, XXBAC-BPG32J3.20, AC007875.2, PGAM2, WEE2, SYNJ2BP-COX16, AC007228.8, RP11-206L10.8, LRRC7, AL450992.6, BDNF,
KRTAP5-2, RP11-6L6.2, OR2C3, CCDC180, TBCE, RP4-533D7.3, RP11-322N21.2, RP11-508N22.9, BMS1P4, RP4-614O4.11, LBX2, PKD1L3, AC213203.1, ZNF512, LIAT1, RP11-249L12.1, RP11-96C23.11, C20orf204, RP11-192I24.1, RP11-403P17.5, IFT70B, RFX4, PCBP2P1, EIF6, RP11-50E11.2

Transcription factor: ZNF205 (zinc finger protein 205)
